GO term: mitochondrial respiratory chain complex IV assembly
Species: Nakaseomyces glabratus CBS 138
Database: Gene Ontology annotations
Description: The aggregation, arrangement and bonding together of a set of components to form respiratory chain complex IV (also known as cytochrome c oxidase) in the mitochondrial inner membrane.
Identifier: GO:0033617
Synonyms: mitochondrial cytochrome c oxidase assembly; mitochondrial cytochrome c oxidase complex assembly
Parent terms: is a respiratory chain complex IV assembly; is a mitochondrial respiratory chain complex assembly
Aspect: biological process
Evidence codes: IEA electronic annotation

Genes annotated directly (3):
- CAGL0G09262g: acts upstream of or within, IEA
- CAGL0J05247g: acts upstream of or within, IEA
- CAGL0J08976g: acts upstream of or within, IEA
